microRNA: gga-miR-6624-3p
Species: Gallus gallus
Database: miRDB v6.0
Method: targets predicted by MirTarget, scored from 50 to 100; a score above 80 is most likely real

Predicted targets, score 80 to 90 (44):
PSD3, FAM107A, IL2RA, CMTR1, AAAS, ESRP1, TMEM273, DPF3, ZBTB2, RLTPR, WDTC1, LOC100857883, CACFD1, TMEM163, NFKBIB, OXCT1, SEC22C, B9D1, ALS2, CEP68, HPS3, RBMS1, SLC8A3, PARK7, TBLX1,
ACSS1B, EIF3F, SNX32, ANO6, NR4A2, DISP3, GRK5, AQP3, DLX5, CEP85L, FAM167A, CLIC5, DGKZ, TTYH1, MBNL1, GALNT1, CDC73, ZCCHC17, TFDP2

Predicted targets, score 90 to 100 (13):
- BCL7A (BAF chromatin remodeling complex subunit BCL7A)
- CLOCK (clock circadian regulator)
- EP300 (E1A binding protein p300)
- GPR85 (G protein-coupled receptor 85)
- LOC419250 (uncharacterized LOC419250)
- P2RY2 (purinergic receptor P2Y2)
- PDP2 (pyruvate dehyrogenase phosphatase catalytic subunit 2)
- RAB11AL (RAB11A like member RAS oncogene family)
- RC3H2 (ring finger and CCCH-type domains 2)
- RPS27L (ribosomal protein S27 like)
- TASP1 (taspase 1)
- TRIT1 (tRNA isopentenyltransferase 1)
- USP42 (ubiquitin specific peptidase 42)

Transcript models since retired from RefSeq, score 80 or more (27):
XM_001234990, XM_004939071, XM_004949386, XM_015272609, XM_015278639, XM_015279932, XM_015280708, XM_015283503, XM_015284485, XM_015284824, XM_015284825, XM_015286922, XM_015286924, XM_015287042, XM_015287043, XM_015287045, XM_015287046, XM_015287047, XM_015287048, XM_015287049, XM_015287282, XM_015292497, XM_015293564, XM_015294047, XM_015296458,
XM_015296819, XM_418493
